microRNA set: nuclear envelope organization
Species: Homo sapiens
Database: miEAA, miRPathDB GO Biological process mature

microRNAs (9):
- hsa-miR-103a-3p
- hsa-miR-107
- hsa-miR-15b-5p
- hsa-miR-16-5p
- hsa-miR-205-5p
- hsa-miR-23a-3p
- hsa-miR-31-5p
- hsa-miR-505-5p
- hsa-miR-92a-3p
